Organism: Saccharomyces cerevisiae S288C
Source: Saccharomyces Genome Database phenotype annotations

Genes whose perturbation gives this phenotype (1):
- POR1 (porin POR1): null, classical genetics, decreased content of cytochrome C in mitochondria from acetic acid-treated cells PMID:28357318

Phenotype: protein/peptide distribution: abnormal (acetic acid)
Parent terms: is a protein/peptide distribution: abnormal
